cell division
Schizosaccharomyces pombe, Gene Ontology annotations

The process resulting in division and partitioning of components of a cell to form more cells; may or may not be accompanied by the physical separation of a cell into distinct, individually membrane-bounded daughter cells.

Identifier: GO:0051301
Parent terms: is a cellular process
Child terms with annotated genes: cytokinesis (63); septum digestion after cytokinesis (13)
Aspect: biological process
Evidence codes: IBA biological aspect of ancestor; IEA electronic annotation

Genes annotated directly: involved in, IBA (5):
cut23 cut9 mob1 mob2 nuc2

Genes annotated directly: involved in, IEA (4):
- cdc18 (MCM loader)
- gef1 (RhoGEF for Cdc42 (Gef1))
- gef3 (RhoGEF for Cdc42/Rho3/Rho4 (Gef3))
- mis13 (MIS12/MIND complex Mis13/Dsn1)

Further genes annotated to more specific terms (72):
- fim1 (fimbrin)
- hob3 (BAR adaptor protein Hob3)
- smi1 (beta-glucan synthase adaptor protein Smi1)
- pof6 (exocyst complex subunit Exo5-like, F-box protein Pof6)
- trs120 (TRAPP complex subunit Trs120)
- agn1 (cell wall glucan endo-1,3-alpha-glucosidase Agn1)
- art1 (arrestin-related substrate adaptor for RhoGEF, Art1)
- sbg1 (actinomyosin ring linker protein Sbg1)
- bgs1 (primary septum and spore wall linear 1,3-beta-glucan synthase catalytic subunit Bgs1)
- fic1 (contractile ring-membrane anchor Fic1)
- acp1 (F-actin-capping protein alpha subunit)
- spn5 (meiotic septin Spn5)
- blt1 (ubiquitin domain-like protein Blt1)
- myo2 (myosin II heavy chain myo2)
- pxl1 (paxillin-like protein Pxl1)
- myo51 (myosin type V)
- cdc12 (cytokinetic formin Cdc12)
- kin1 (MARK/PAR-1 kinase Kin1)
- ppb1 (calcium-dependent serine/threonine protein phosphatase calcineurin catalytic subunit Ppb1)
- spn1 (septin Spn1)
- uds1 (septation protein Uds1)
- imp2 (F-BAR domain protein Imp2)
- eng2 (endo-1,3(4)-beta-glucanase)
- spn4 (septin Spn4)
- ain1 (alpha-actinin)
- gef2 (RhoGEF Gef2)
- ags1 (cell wall alpha-1,3-glucan synthase Ags1)
- wsp1 (actin assembly factor)
- eng1 (cell septum surface endo-1,3-beta-glucanase Eng1)
- vps25 (ESCRT-II subunit protein VPS25)
- rng8 (protein Rng8)
- adf1 (cofilin)
- ypt3 (Rab11 family GTPase Ypt3)
- acp2 (F-actin-capping protein beta subunit acp2)
- opy1 (protein opy1)
- nod1 (protein Nod1)
- psu1 (beta-glucosidase Psu1)
- rng9 (protein Rng9)
- for3 (formin For3)
- cyk3 (cytokinesis protein Cyk3)
- cdc3 (profilin)
- chr4 (SEL1/TPR repeat protein1, 3-beta-glucan synthase regulatory factor Chf3/Chr4)
- naa25 (NatB N-acetyltransferase complex regulatory subunit Naa25)
- cdc15 (F-BAR domain protein Cdc15)
- stg1 (SM22/transgelin-like actin-modulating protein Stg1)
- rng10 (protein Rng10)
- gas1 (1,3-beta-glucanosyltransferase Gas1)
- dfg502 (mannan endo-1,6-alpha-mannosidase)
- cdc8 (tropomyosin)
- mid1 (anillin-related medial ring protein Mid1)
- act1 (actin)
- spn2 (septin spn2)
- rho4 (Rho family GTPase Rho4)
- rlc1 (myosin II regulatory light chain Rlc1)
- cdc4 (myosin II light chain cdc4)
- shk1 (PAK-like kinase Shk1)
- mto2 (gamma tubulin complex linker Mto2)
- myp2 (Myo3-like myosin II heavy chain myp2)
- rga7 (Rho-type GTPase-activating protein Rga7)
- sid2 (serine/threonine protein kinase (NDR family) Sid2)
- spn7 (meiotic septin Spn7)
- spn6 (septin Spn6)
- myo1 (myosin I myo1)
- bgs4 (cell wall and secondary septum 1,6 branched 1,3-beta-glucan synthase catalytic subunit Bgs4)
- ppk11 (PAK-like kinase Ppk11)
- dfg501 (mannan endo-1,6-alpha-mannosidase)
- gyp10 (GTPase-activating protein Gyp10)
- rng2 (IQ motif containing GTPase activating protein)
- etd1 (Spg1-binding protein Etd1)
- efr3 (protein efr3)
- lkh1 (dual-specificity)
- spn3 (mitotic septin Spn3)
